Organism: Homo sapiens
Source: ChEA3 tissue library, lymphatic
Content: genes co-expressed with the factor in samples of this tissue

Co-expressed genes (300):
SCAF11 SPG11 PHC3 CENPC RALGAPA1 JMJD1C RICTOR ATM ZNF233 ESCO1 VPS13B HELB DOCK11 AL356053.1 VPS13C L2HGDH N4BP2L2 DENND4A MBNL1 USP34 DHX36 BRWD1 LINC02898 ABHD18 RAD51B
BPTF ANKRD12 SHPRH CYB5R5 HTN3 RHD NUFIP2 GPR83 ZNF527 GVINP1 CEP350 SMC5 NHLRC3 RP11-1264N5.1 LNPEP ZNF207 KDM4C LDHAL6CP KANSL1 ITSN2 PCDHA4 ZNF626 BLTP1 ZNF66 PPIAL4G
DOP1A SLC16A7 MBD5 ZNF621 SMCHD1 TUT4 RP11-157K17.5 ZNF493 AGO3 TMEM170A PDE6A POU5F2 ZNF585A ASH1L SLC4A7 ZBTB37 CSNK1G3 ZNF782 DDHD1 TYW5 SMG1P3 SHISA9 TASOR BRD10 ZNF708
RIPOR2 NOS1 MPV17L ATP9B MGA ZNF37BP ZNF100 ANKRD44 BBX ARID4B MYCBP2 BCLAF1 UBR1 ZNF644 PPIP5K2 ZNF333 DMXL1 ELF2 RESF1 KCNV1 REXO1L1P FBXL4 XRN1 PDE12 KDM5A
CCDC66 RABGAP1L PHIP ZC3H11D WDPCP VCPIP1 PPP5D1P LEMD3 ZNF506 AC159540.14 FOXN2 RC3H1 SETDB2 C4orf36 DZIP3 SMG1 AKAP10 CHD6 CHD9 MED17 ZNF660 PCNX1 TRA2B TEX35 GS1-124K5.2
DNAJB14 GPALPP1 EPPIN ZNF329 MYLK3 TMEM78 ACAP2 GPR52 CYSLTR1 NCOA2 CARF PCDHGA8 AKAP9 MTND5P5 USP15 LPIN1 SLC60A2 ATR C11orf65 ATF7IP ZNF480 SECISBP2L RAD17P2 DDX50P1 REV3L
SCAF8 KRR1 YAF2 MALT1 USF3 TECRL ATAD2B DOCK10 ZNF670-ZNF695 USP45 EMSY ZKSCAN3 C2CD3 LINS1 VWA8 RPAP2 TNRC6B GADL1 PEBP1P3 PIBF1 NKTR PATE4 ALMS1 CHIC1 TTC14
VPS13D ZBTB44 ZNF568 MAB21L3 ZMYM5 AC008072.1 FAM13B RBM28 TUT7 MIDEAS CLN5 RP11-111M22.2 NOPCHAP1 DDX6 XKR6 RP11-12J10.3 RP11-454F8.2 CEP97 RPS4XP5 RNF169 CLASP2 RAB3IP CEP85L RP11-102M11.1 ZNF396
GPR155 ZNF776 MFSD1P1 ZBTB24 IARS2P1 ZFC3H1 ZBTB20 HERC4 WDR33 TRDMT1 SEC14L5 SLC24A2 AFF3 SLC4A5 MON2 SETX ZDHHC15 ZNF678 FRYL MKLN1 VMAC CHD2 CCDC122 GAPDHP42 ICE2
CCDC141 PABPC1P11 ARFGEF1 CNTRL XPO4 SP4 ATP2B1 MRE11 GPR135 ZNF138 XRRA1 FRS2 KMT2C ITCH CCDC144A CCDC7 CFLAR KRIT1 EPC2 MYO9A MSANTD1 RSBN1 FGF13 C2orf81 ZNF585B
ZDHHC4P1 ARID1B SYNRG AMER3 ZNF253 PTPN2P2 ZNF141 TIGD1 WDFY2 TMEM116 NSD1 RASA2 RP11-402K9.1 FNDC9 TXNIP TMEM236 ATP5PDP4 UBXN2A ELF1 HNRNPA1P54 SP3 SP100 NSUN4 ZSCAN12 DOCK8
PGBD2 MARCHF1 MORC3 DPH6 RP11-16E23.4 BIRC6 PHF3 PPM1K TRIM22 ZNF236 AC092881.1 ASCC1 ZNF90P1 NUP153 CDK13 SON FRK ZBTB25 CTD-2245F17.3 RP11-568G11.4 ZNF26 ZNF674 GCC2 PIP4K2A NCOA3

Transcription factor: ZNF800 (zinc finger protein 800)
